# lymphangioleiomyomatosis

Organism: Rattus norvegicus
Source: Rat Genome Database disease ontology annotations
Evidence codes: ISO sequence orthology

A lung disease that is characterized by progressive cystic destruction of the lung and lymphatic abnormalities, frequently associated with renal angiomyolipomas.

Genes annotated directly (19):
- Stat3 (signal transducer and activator of transcription 3): ISO PMID:15994429
- Tsc2 (TSC complex subunit 2): ISO from OMIM; ISO from ClinVar PMID:10090883; ISO from ClinVar PMID:10205261; 3 more
- Mmp9 (matrix metallopeptidase 9): ISO PMID:18760908
- Tsc1 (TSC complex subunit 1): ISO from OMIM; ISO from ClinVar PMID:10227394; ISO from CTD PMID:32078667
- Mmp3 (matrix metallopeptidase 3): treatment, ISO PMID:23035046
- Acss2 (acyl-CoA synthetase short-chain family member 2): ISO PMID:29885404
- Slc16a1 (solute carrier family 16 member 1): ISO PMID:29885404
- Srf (serum response factor): ISO PMID:12654640
- Stat1 (signal transducer and activator of transcription 1): ISO PMID:15994429
- Pkm (pyruvate kinase M1/2): ISO from CTD PMID:32078667
- Rictor (RPTOR independent companion of MTOR, complex 2): ISO PMID:29885404
- Vegfd (vascular endothelial growth factor D): ISO from CTD PMID:20038814
- Esr1 (estrogen receptor 1): ISO PMID:18285421
- Cpt1a (carnitine palmitoyltransferase 1A): ISO PMID:29885404
- Nos3 (nitric oxide synthase 3): ISO PMID:11306434
- Gapdh (glyceraldehyde-3-phosphate dehydrogenase): ISO PMID:29885404
- Jag2 (jagged canonical Notch ligand 2): ISO from CTD PMID:20038814
- Gls (glutaminase): ISO PMID:29885404
- Hes1 (hes family bHLH transcription factor 1): ISO from CTD PMID:20038814

Identifier: DOID:3319
Synonyms: LAM; lung lymphangioleiomyomatosis; lymphangioleiomyomatoses; lymphangiomyomatoses; lymphangiomyomatosis; pulmonary lymphangioleiomyomatosis
Parent terms: is a perivascular epithelioid cell tumor; is a lung disease; is a Lymphangiomyoma
